Gene set: PMC8617259-42003 2021 2859 MOESM9 ESM.xlsx-Supplementary Data 7C-Supplementary Data 7C Gene Sets Used For ROS Score Calculation ROS1
Species: Homo sapiens
Database: Enrichr library Rummagene kinases
Study: PMC8617259
Set type: gene sets mined from supplementary tables of open-access papers
Resource: https://rummagene.com/

Genes (224):
TLR4, CXCL1, BECN1, ALOX5, CASP7, XDH, CD28, SIRT1, AKR1C1, DDIT3, ATP6V1A, BCAR1, MAPK1, FGFR2, NGF, AKR1C3, GLUL, EIF2A, FTH1, APEX1, TNF, IRF1, CGB7, IL6, PKM,
FN1, CCL8, ATF6, PML, MAP2K4, SLC30A3, MAPK3, SOD2, BMI1, NOS3, TYR, FASLG, TGFB1, ATP6V0C, AKR7L, PPARGC1A, SDC2, PRKCE, UCP1, ODC1, TP53, MCL1, LEP, BCL2, MT1X,
TRPV1, XBP1, MAP3K7, SOD1, PTGS2, CD40LG, CD44, CXCL3, NAMPT, PRKG1, H2AX, KCNH2, MT2A, IFNG, TRAP1, COL6A1, PRNP, PPARA, HSBP1, EDNRA, SRC, PLD2, AIFM1, PPARG, GCLM,
NFKBIB, MMP9, MMP2, HRAS, CXCR3, ABCB6, PRKCA, CAT, EGR1, RAC1, PDX1, NFKBIA, TXNIP, LHB, MAPK10, AKR1B1, UROD, S100A8, ALDH2, KHK, CXCL9, BID, HSPB1, NFE2L2, CCL2,
CASP3, CYP2E1, HMOX1, COMMD3-BMI1, AKR1C4, AGER, SPTAN1, CGB3, PARP1, PRKCD, NOS2, EDN1, MAP3K5, LGALS1, IL1B, CCL11, NCF1C, UCP2, ATF4, NFAT5, XIAP, IER3, IFNB1, ATP13A2, UCP3,
EGFR, CGB1, PRKAA2, BIRC8, HIF1A, MAP2K1, CGB8, MTOR, MMP1, AHR, MAPK9, ACO2, AQP4, NDUFS4, FAS, CBS, AKR7A2, NOX1, XRCC1, CTNNB1, PRKAA1, BIRC2, AKR7A3, PRDX6, APP,
CYP1A1, GFAP, HGF, NGB, PDGFB, CASP9, MT-ATP6, TNFSF10, ESR2, RNF7, MGST1, CXCL2, STAT3, MAPK11, IL18, NDUFA13, EPO, CGB5, PRODH, IKBKB, BIRC5, MAPK8, IL2, ELANE, CCND1,
PTMA, BIRC3, CSF2, CCL5, NCF1B, LDHA, PINK1, B2M, ZNF143, PLD1, JUN, SLC7A11, ADIPOQ, NOS1, PTK2, CAV1, RALA, FOS, CGB2, CASP8, IGF1, CCL13, S100A7, AKR1C2, DAG1,
HBEGF, SHC1, PON1, AGRN, IL5, PTGS1, CCR5, PDGFA, AGT, MAPK14, AR, PXN, S100A7A, S100A7P3, SNCA, TRPC6, S100B, THBS2, NCF1, TXN, SLC30A10, GCLC, HSPD1, CYBA
